# phospholipid efflux

Organism: Rattus norvegicus
Source: Gene Ontology annotations
Aspect: biological process
Evidence codes: IBA biological aspect of ancestor; IEA electronic annotation; IMP mutant phenotype; ISO sequence orthology; ISS sequence or structural similarity

The directed movement of a phospholipid out of a cell or organelle.

Genes annotated directly (9):
- Abca1 (ATP binding cassette subfamily A member 1): acts upstream of or within, ISO | involved in, IBA; IEA; ISO
- Abca12 (ATP binding cassette subfamily A member 12): involved in, IEA; ISO
- Abca7 (ATP binding cassette subfamily A member 7): acts upstream of or within, ISO | involved in, ISS; IBA; IEA; ISO
- Abcc1 (ATP binding cassette subfamily C member 1): involved in, IMP PMID:17050692
- Apoa1 (apolipoprotein A1): involved in, IBA; ISO
- Apoa4 (apolipoprotein A4): involved in, IBA; IEA; ISO
- Apoa5 (apolipoprotein A5): involved in, IBA
- Apoe (apolipoprotein E): involved in, IBA; ISO
- Spns1 (SPNS lysolipid transporter 1, lysophospholipid): acts upstream of or within, ISO | involved in, IBA

Genes annotated directly: involved in, ISO (5):
- Abcg1 (ATP binding cassette subfamily G member 1)
- Apoa2 (apolipoprotein A2)
- Apoc1 (apolipoprotein C1)
- Apoc2 (apolipoprotein C2)
- Apoc3 (apolipoprotein C3)

Identifier: GO:0033700
Synonyms: phospholipid export
Parent terms: is a phospholipid transport
